# alpha-1,4-glucosidase activity

Organism: Drosophila melanogaster
Source: Gene Ontology annotations
Aspect: molecular function
Evidence codes: IDA direct assay; IEA electronic annotation; ISS sequence or structural similarity

Catalysis of the hydrolysis of terminal, non-reducing alpha-(1->4)-linked alpha-D-glucose residues with release of alpha-D-glucose.

Genes annotated directly (3):
- CD98hc (CD98 heavy chain): enables, IEA
- Mal-B2 (Maltase B2): enables, IDA PMID:8734412; IEA; ISS
- Mal-B1 (Maltase B1): enables, IDA PMID:8734412; IEA; ISS

Genes annotated directly: enables, IEA; ISS (8):
- Mal-A1 (Maltase A1)
- Mal-A2 (Maltase A2)
- Mal-A3 (Maltase A3)
- Mal-A4 (Maltase A4)
- Mal-A5 (Maltase A5)
- Mal-A6 (Maltase A6)
- Mal-A7 (Maltase A7)
- Mal-A8 (Maltase A8)

Identifier: GO:0004558
Parent terms: is a alpha-glucosidase activity
